GO term: positive regulation of hypoxia-inducible factor-1alpha signaling pathway
Species: Gallus gallus
Database: Gene Ontology annotations
Description: Any process that activates or increases the frequency, rate or extent of hypoxia-inducible factor-1alpha signaling pathway.
Identifier: GO:1902073
Synonyms: activation of HIF1alpha pathway; activation of hypoxia-inducible factor-1alpha signalling pathway; positive regulation of HIF1alpha pathway; positive regulation of hypoxia-inducible factor-1alpha signalling pathway; up regulation of HIF1alpha pathway; up regulation of hypoxia-inducible factor-1alpha signaling pathway
Parent terms: is a regulation of hypoxia-inducible factor-1alpha signaling pathway; is a positive regulation of intracellular signal transduction
Regulates: positively regulates hypoxia-inducible factor-1alpha signaling pathway
Aspect: biological process
Evidence codes: IBA biological aspect of ancestor; IEA electronic annotation

Genes annotated directly (1):
- RWDD3 (RWD domain containing 3): involved in, IEA; IBA
